Organism: Xenopus laevis
Source: Alliance of Genome Resources disease annotations
Evidence codes: IEA electronic annotation

Associated genes (2):
- ndufa10.L (NADH:ubiquinone oxidoreductase subunit A10 L homeolog): implicated via orthology, IEA based on NDUFA10 (Hsa)
- ndufa10.S (NADH:ubiquinone oxidoreductase subunit A10 S homeolog): implicated via orthology, IEA based on NDUFA10 (Hsa)

Disease: nuclear type mitochondrial complex I deficiency 22
A nuclear type mitochondrial complex I deficiency that has material basis in homozygous or compound heterozygous mutation in the NDUFA10 gene on chromosome 2q37.3.
Identifier: DOID:0112069
Synonyms: MC1DN22; NDUFA10-related condition
Parent terms: is a autosomal recessive disease; is a nuclear type mitochondrial complex I deficiency
